tRNA-dihydrouridine17 synthase activity
Rattus norvegicus, Gene Ontology annotations

Catalysis of the reaction: a 5,6-dihydrouracil17 in tRNA + NAD(P) = H+ + a uracil17 in tRNA + NAD(P)H.

Identifier: GO:0102263
Parent terms: is a tRNA dihydrouridine synthase activity
Aspect: molecular function
Evidence codes: IEA electronic annotation; ISO sequence orthology; ISS sequence or structural similarity

Genes annotated directly (1):
- Dus1l (dihydrouridine synthase 1-like): enables, ISS; IEA; ISO
